Disease: immunodeficiency 92
Species: Mus musculus
Database: Alliance of Genome Resources disease annotations
Description: A primary immunodeficiency disease that is characterized by the onset of recurrent infections in infancy or early childhood and that has material basis in homozygous mutation in the REL gene on chromosome 2p16.
Identifier: DOID:0061062
Synonyms: IMD92
Parent terms: is a autosomal recessive disease; is a primary immunodeficiency disease
Evidence codes: IEA electronic annotation

Associated genes (1):
- Rel (Rel proto-oncogene, NFKB subunit): implicated via orthology, IEA based on REL (Hsa)
